# TEAD4 (TEA domain transcription factor 4) (part 4 of 5)

Organism: Homo sapiens
Source: TFLink, small- and large-scale evidence

Targets, continued:
SHLD1, SHLD2, SHLD3, SHMT1, SHMT2, SHOC1, SHOC2, SHOX2, SHPK, SHPRH, SHQ1, SHROOM1, SHROOM2, SHROOM3, SHTN1, SIAE, SIAH1, SIAH2, SIDT2, SIGIRR, SIGLEC15, SIGLEC6, SIGLECL1, SIGMAR1, SIK2,
SIK3, SIKE1, SIL1, SIM1, SIM2, SIN3A, SIN3B, SINHCAF, SIPA1, SIPA1L1, SIPA1L3, SIRAL2, SIRPA, SIRPG, SIRT1, SIRT2, SIRT3, SIRT4, SIRT5, SIRT6, SIRT7, SIVA1, SIX1, SIX2, SIX3,
SIX4, SIX5, SIX6, SKA1, SKA2, SKA3, SKAP2, SKI, SKIC2, SKIC3, SKIC8, SKIDA1, SKIL, SKOR1, SKOR2, SKP1, SKP2, SLA2, SLAIN1, SLAIN2, SLAMF6, SLAMF8, SLAMF9, SLBP, SLC10A3,
SLC10A4, SLC10A7, SLC11A2, SLC12A1, SLC12A2, SLC12A4, SLC12A5, SLC12A6, SLC12A7, SLC12A8, SLC12A9, SLC13A3, SLC13A4, SLC14A1, SLC14A2, SLC15A2, SLC15A4, SLC16A1, SLC16A10, SLC16A11, SLC16A12, SLC16A13, SLC16A2, SLC16A3, SLC16A4,
SLC16A5, SLC16A6, SLC16A8, SLC16A9, SLC17A1, SLC17A2, SLC17A5, SLC17A6, SLC17A7, SLC17A8, SLC17A9, SLC18A1, SLC18A3, SLC18B1, SLC19A1, SLC19A2, SLC19A3, SLC1A1, SLC1A2, SLC1A3, SLC1A4, SLC1A5, SLC1A6, SLC1A7, SLC20A1,
SLC20A2, SLC22A11, SLC22A13, SLC22A14, SLC22A15, SLC22A2, SLC22A23, SLC22A25, SLC22A31, SLC22A4, SLC22A5, SLC22A8, SLC22A9, SLC23A1, SLC23A3, SLC24A1, SLC24A2, SLC25A1, SLC25A10, SLC25A11, SLC25A12, SLC25A13, SLC25A14, SLC25A15, SLC25A16,
SLC25A17, SLC25A18, SLC25A19, SLC25A20, SLC25A21, SLC25A22, SLC25A23, SLC25A24, SLC25A25, SLC25A26, SLC25A27, SLC25A28, SLC25A29, SLC25A3, SLC25A30, SLC25A32, SLC25A33, SLC25A35, SLC25A36, SLC25A37, SLC25A38, SLC25A39, SLC25A4, SLC25A40, SLC25A42,
SLC25A44, SLC25A45, SLC25A47, SLC25A48, SLC25A5, SLC25A51, SLC25A53, SLC25A6, SLC26A1, SLC26A10P, SLC26A11, SLC26A2, SLC26A4, SLC26A5, SLC26A6, SLC26A7, SLC26A8, SLC26A9, SLC27A1, SLC27A2, SLC27A3, SLC27A4, SLC27A5, SLC27A6, SLC28A3,
SLC29A1, SLC29A2, SLC29A3, SLC2A1, SLC2A10, SLC2A11, SLC2A12, SLC2A13, SLC2A2, SLC2A3, SLC2A4, SLC2A4RG, SLC2A8, SLC2A9, SLC30A1, SLC30A2, SLC30A5, SLC30A6, SLC30A7, SLC30A9, SLC31A1, SLC31A2, SLC32A1, SLC33A1, SLC33A2,
SLC34A1, SLC34A2, SLC35A1, SLC35A2, SLC35A3, SLC35A4, SLC35A5, SLC35B1, SLC35B2, SLC35B3, SLC35B4, SLC35C1, SLC35D1, SLC35D2, SLC35E1, SLC35E3, SLC35E4, SLC35F1, SLC35F2, SLC35F5, SLC35F6, SLC35G1, SLC35G2, SLC35G6, SLC35H1,
SLC36A1, SLC36A2, SLC36A4, SLC37A1, SLC37A2, SLC37A3, SLC38A1, SLC38A10, SLC38A11, SLC38A12, SLC38A2, SLC38A5, SLC38A6, SLC38A8, SLC38A9, SLC39A1, SLC39A10, SLC39A11, SLC39A12, SLC39A13, SLC39A14, SLC39A3, SLC39A4, SLC39A6, SLC39A7,
SLC39A8, SLC39A9, SLC3A2, SLC40A1, SLC41A1, SLC41A2, SLC41A3, SLC43A1, SLC43A2, SLC43A3, SLC44A1, SLC44A2, SLC44A4, SLC45A2, SLC45A3, SLC45A4, SLC46A1, SLC46A2, SLC46A3, SLC47A2, SLC48A1, SLC49A4, SLC4A1, SLC4A11, SLC4A1AP,
SLC4A2, SLC4A5, SLC4A7, SLC4A8, SLC4A9, SLC50A1, SLC51B, SLC52A3, SLC5A1, SLC5A11, SLC5A2, SLC5A3, SLC5A6, SLC60A1, SLC60A2, SLC61A1, SLC66A1, SLC66A1LP, SLC66A2, SLC66A3, SLC67A1, SLC68A1, SLC6A1, SLC6A11, SLC6A12,
SLC6A13, SLC6A14, SLC6A17, SLC6A18, SLC6A19, SLC6A2, SLC6A20, SLC6A4, SLC6A6, SLC6A9, SLC71A1, SLC75A1, SLC7A1, SLC7A10, SLC7A11, SLC7A13, SLC7A14, SLC7A2, SLC7A4, SLC7A5, SLC7A6, SLC7A6OS, SLC7A7, SLC7A9, SLC8A1,
SLC8A2, SLC8A3, SLC9A1, SLC9A2, SLC9A5, SLC9A6, SLC9A7, SLC9A8, SLC9B1, SLC9C2, SLC9D1, SLCO1B3, SLCO2A1, SLCO2B1, SLCO3A1, SLCO4A1, SLCO4C1, SLF1, SLF2, SLFN12, SLFN12L, SLFN14, SLFN5, SLFNL1, SLIRP,
SLIT2, SLIT3, SLITRK1, SLITRK3, SLITRK4, SLITRK5, SLK, SLMAP, SLPI, SLTM, SLU7, SLX4, SLX4IP, SLX9, SMAD1, SMAD2, SMAD3, SMAD4, SMAD5, SMAD6, SMAD7, SMAD9, SMAGP, SMAP1, SMAP2,
SMARCA1, SMARCA2, SMARCA4, SMARCA5, SMARCAD1, SMARCAL1, SMARCC1, SMARCC2, SMARCD1, SMARCD2, SMARCD3, SMARCE1, SMC1B, SMC2, SMC3, SMC4, SMC5, SMCHD1, SMCO1, SMCO2, SMCO4, SMCR8, SMDT1, SMG1, SMG5,
SMG6, SMG7, SMG8, SMG9, SMIM1, SMIM10, SMIM10L1, SMIM10L2A, SMIM10L2B, SMIM12, SMIM13, SMIM14, SMIM15, SMIM19, SMIM20, SMIM26, SMIM29, SMIM30, SMIM31, SMIM33, SMIM41, SMIM43, SMIM5, SMIM7, SMIM8,
SMIM9, SMKR1, SMLR1, SMNDC1, SMO, SMOC2, SMOX, SMPD1, SMPD2, SMPD3, SMPD4, SMPDL3A, SMPDL3B, SMR3B, SMS, SMTN, SMTNL2, SMU1, SMUG1, SMURF1, SMURF2, SMYD1, SMYD2, SMYD3, SMYD4,
SMYD5, SNAI1, SNAI2, SNAI3, SNAP23, SNAP25, SNAP29, SNAP47, SNAPC2, SNAPC3, SNAPC4, SNAPC5, SNAPIN, SNCA, SNCAIP, SNCG, SND1, SNED1, SNF8, SNIP1, SNN, SNORC, SNPH, SNRNP200, SNRNP25,
SNRNP27, SNRNP35, SNRNP40, SNRNP48, SNRNP70, SNRPA, SNRPA1, SNRPB, SNRPB2, SNRPC, SNRPD1, SNRPD2, SNRPD3, SNRPE, SNRPF, SNRPG, SNRPN, SNTA1, SNTB1, SNTB2, SNTG1, SNTG2, SNU13, SNUPN, SNURF,
SNW1, SNX1, SNX10, SNX11, SNX12, SNX13, SNX14, SNX15, SNX16, SNX17, SNX18, SNX19, SNX2, SNX21, SNX22, SNX25, SNX27, SNX29, SNX3, SNX30, SNX33, SNX4, SNX5, SNX6, SNX8,
SNX9, SOAT1, SOCS1, SOCS2, SOCS3, SOCS4, SOCS5, SOCS6, SOCS7, SOD1, SOD2, SOD3, SOHLH2, SON, SORBS1, SORBS2, SORBS3, SORCS1, SORCS2, SORCS3, SORD, SORL1, SORT1, SOS1, SOST,
SOSTDC1, SOWAHA, SOWAHB, SOWAHC, SOX10, SOX11, SOX12, SOX14, SOX15, SOX17, SOX18, SOX2, SOX21, SOX3, SOX5, SOX6, SOX7, SOX9, SP1, SP100, SP110, SP140, SP140L, SP2, SP3,
SP4, SP5, SP6, SP7, SP8, SP9, SPA17, SPAAR, SPACA1, SPACA3, SPACA6, SPACA9, SPAG1, SPAG16, SPAG17, SPAG4, SPAG5, SPAG6, SPAG7, SPAG8, SPAG9, SPARC, SPARCL1, SPART, SPAST,
SPATA1, SPATA12, SPATA13, SPATA17, SPATA18, SPATA2, SPATA20, SPATA24, SPATA2L, SPATA3, SPATA31H1, SPATA33, SPATA6, SPATA7, SPATC1L, SPATS1, SPATS2, SPATS2L, SPC24, SPC25, SPCS1, SPCS2, SPCS3, SPDEF, SPDL1,
SPDYC, SPDYE4, SPECC1, SPECC1L, SPEF1, SPEF2, SPEG, SPEM2, SPEN, SPESP1, SPG11, SPG21, SPG7, SPHK1, SPHK2, SPI1, SPIB, SPIDR, SPIN1, SPIN2A, SPIN2B, SPIN4, SPINDOC, SPINK4, SPINK7,
SPINK9, SPINT2, SPIRE1, SPIRE2, SPMAP2, SPMAP2L, SPMIP3, SPMIP4, SPMIP6, SPMIP8, SPNS2, SPNS3, SPO11, SPOCD1, SPOCK1, SPOCK2, SPON2, SPOP, SPOPL, SPOUT1, SPP1, SPPL2A, SPPL2B, SPPL3, SPR,
SPRED1, SPRED2, SPRED3, SPRING, SPRR2A, SPRR2D, SPRR3, SPRTN, SPRY1, SPRY2, SPRY3, SPRY4, SPRYD3, SPRYD4, SPRYD7, SPSB1, SPSB2, SPSB3, SPSB4, SPTA1, SPTAN1, SPTB, SPTBN1, SPTBN2, SPTBN4,
SPTBN5, SPTLC1, SPTLC2, SPTLC3, SPTSSA, SPTSSB, SPTY2D1, SPX, SQLE, SQOR, SQSTM1, SRA1, SRARP, SRBD1, SRC, SRCAP, SRCIN1, SRD5A1, SRD5A3, SREBF1, SREBF2, SREK1, SREK1IP1, SRF, SRFBP1,
SRGAP1, SRGAP2, SRGAP2B, SRGAP2C, SRGAP3, SRGN, SRI, SRM, SRMS, SRP14, SRP19, SRP54, SRP68, SRP72, SRP9, SRPK1, SRPK2, SRPK3, SRPRA, SRPX2, SRR, SRRD, SRRM1, SRRM2, SRRM3,
SRRM4, SRRM5, SRRT, SRSF1, SRSF10, SRSF11, SRSF12, SRSF2, SRSF3, SRSF4, SRSF5, SRSF6, SRSF7, SRSF8, SRSF9, SRXN1, SS18, SS18L1, SS18L2, SSB, SSBP1, SSBP2, SSBP3, SSBP4, SSC4D,
SSC5D, SSH1, SSH2, SSH3, SSMEM1, SSNA1, SSPN, SSPOP, SSR1, SSR3, SSR4, SSRP1, SST, SSTR1, SSTR3, SSTR5, SSU72, SSUH2, SSX1, SSX2IP, ST13, ST18, ST20, ST3GAL1, ST3GAL2,
ST3GAL3, ST3GAL4, ST3GAL5, ST3GAL6, ST6GAL1, ST6GAL2, ST6GALNAC1, ST6GALNAC2, ST6GALNAC3, ST6GALNAC4, ST6GALNAC5, ST6GALNAC6, ST7, ST7L, ST8SIA1, ST8SIA2, ST8SIA3, ST8SIA5, ST8SIA6, STAB1, STAC, STAG1, STAG2, STAG3, STAM,
STAM2, STAMBP, STAMBPL1, STAP2, STAR, STARD10, STARD13, STARD3, STARD3NL, STARD4, STARD5, STARD6, STARD7, STARD8, STARD9, STAT1, STAT2, STAT3, STAT4, STAT5A, STAT5B, STAT6, STAU1, STAU2, STC1,
STC2, STEAP1, STEAP1B, STEAP2, STEAP3, STEAP4, STEEP1, STIL, STIM1, STIM2, STIMATE-MUSTN1, STING1, STIP1, STK10, STK11, STK11IP, STK16, STK17A, STK17B, STK24, STK25, STK26, STK3, STK32B, STK32C,
STK33, STK35, STK36, STK38L, STK39, STK4, STK40, STKLD1, STMN1, STMN2, STMN3, STMND1, STMP1, STN1, STOM, STOML1, STOML2, STON1, STON2, STOX1, STOX2, STPG1, STPG4, STRA6, STRADA,
STRBP, STRC, STRIP1, STRIP2, STRN, STRN3, STRN4, STS, STT3A, STT3B, STUB1, STUM, STX10, STX11, STX12, STX16, STX16-NPEPL1, STX17, STX18, STX19, STX1A, STX1B, STX2, STX3, STX4,
STX5, STX6, STX7, STX8, STXBP1, STXBP2, STXBP3, STXBP4, STXBP5, STXBP5L, STXBP6, STYK1, STYX, STYXL1, STYXL2, SUB1, SUCLA2, SUCLG1, SUCLG2, SUCNR1, SUCO, SUDS3, SUFU, SUGCT, SUGP1,
SUGP2, SUGT1, SULF1, SULF2, SULT1A1, SULT1A2, SULT1B1, SULT1C2, SULT1C4, SULT1E1, SULT2A1, SULT2B1, SULT4A1, SULT6B1, SUMF1, SUMF2, SUMO1, SUMO2, SUN1, SUN2, SUN3, SUOX, SUPT16H, SUPT20H, SUPT3H,
SUPT4H1, SUPT5H, SUPT6H, SUPT7L, SUPV3L1, SURF1, SURF2, SURF4, SURF6, SUSD1, SUSD2, SUSD3, SUSD4, SUSD6, SUV39H1, SUV39H2, SUZ12, SV2A, SV2B, SV2C, SVBP, SVEP1, SVIL, SVIP, SVOP,
SVOPL, SWAP70, SWI5, SWSAP1, SWT1, SYAP1, SYBU, SYCE2, SYCE3, SYCN, SYCP2, SYCP2L, SYDE1, SYDE2, SYF2, SYK, SYMPK, SYN1, SYN3, SYNC, SYNCRIP, SYNDIG1, SYNDIG1L, SYNE1, SYNE2,
SYNE3, SYNE4, SYNGAP1, SYNGR2, SYNGR3, SYNGR4, SYNJ1, SYNJ2, SYNJ2BP, SYNJ2BP-COX16, SYNM, SYNPO, SYNPO2, SYNPR, SYNRG, SYP, SYPL1, SYS1, SYS1-DBNDD2, SYSRN, SYT1, SYT10, SYT11, SYT12, SYT14,
SYT17, SYT2, SYT3, SYT4, SYT5, SYT6, SYT7, SYT8, SYTL1, SYTL2, SYTL3, SYTL5, SYVN1, SZRD1, SZT2, TAAR5, TAAR6, TAB1, TAB2, TAC1, TACC1, TACC2, TACC3, TACO1, TACR1,
TACR3, TADA1, TADA3, TAF1, TAF10, TAF11, TAF12, TAF13, TAF15, TAF1A, TAF1B, TAF1C, TAF1D, TAF2, TAF3, TAF4, TAF5, TAF5L, TAF6, TAF6L, TAF7, TAF8, TAF9, TAF9B, TAFA2,
TAFA3, TAFA4, TAFA5, TAFAZZIN, TAGLN, TAGLN2, TAL1, TALDO1, TAMM41, TANC1, TANC2, TANGO2, TANGO6, TANK, TAOK1, TAOK2, TAOK3, TAP1, TAP2, TAPBP, TAPBPL, TAPT1, TARBP1, TARBP2, TARDBP,
TARS1, TARS2, TARS3, TAS1R1, TAS1R3, TAS2R1, TAS2R14, TASOR, TASOR2, TAT, TATDN1, TATDN2, TATDN3, TAX1BP1, TAX1BP3, TBC1D1, TBC1D10A, TBC1D10B, TBC1D12, TBC1D13, TBC1D14, TBC1D15, TBC1D16, TBC1D17, TBC1D19,
TBC1D2, TBC1D20, TBC1D22A, TBC1D22B, TBC1D23, TBC1D24, TBC1D25, TBC1D26, TBC1D28, TBC1D2B, TBC1D30, TBC1D31, TBC1D32, TBC1D4, TBC1D5, TBC1D7, TBC1D8, TBC1D8B, TBC1D9, TBC1D9B, TBCA, TBCB, TBCC, TBCCD1, TBCD,
TBCE, TBCEL, TBCK, TBK1, TBKBP1, TBL1X, TBL1XR1, TBL2, TBL3, TBP, TBPL1, TBPL2, TBR1, TBX1, TBX10, TBX15, TBX18, TBX2, TBX20, TBX22, TBX3, TBX4, TBX6, TBXA2R, TBXAS1,
TCAF1, TCAIM, TCAP, TCEA1, TCEA2, TCEA3, TCEAL7, TCEAL8, TCEAL9, TCEANC, TCEANC2, TCERG1, TCF12, TCF19, TCF20, TCF21, TCF24, TCF25, TCF3, TCF4, TCF7, TCF7L1, TCF7L2, TCFL5, TCHHL1,
TCHP, TCIM, TCIRG1, TCN1, TCN2, TCOF1, TCP1, TCP10L, TCP11, TCP11L1, TCP11L2, TCTA, TCTN1, TCTN3, TDG, TDH, TDP1, TDP2, TDRD1, TDRD10, TDRD12, TDRD3, TDRD5, TDRD7, TDRD9,
TDRP, TEAD1, TEAD2, TEAD3, TEAD4, TEC, TECPR1, TECPR2, TECR, TEDC1, TEDC2, TEF, TEFM, TEK, TEKT1, TEKT3, TEKTIP1, TEKTL1, TELO2, TEN1, TENM2, TENM3, TENM4, TENT2, TENT4A,
TENT4B, TENT5A, TENT5B, TENT5C, TENT5D, TEP1, TEPSIN, TERB2, TERF1, TERF2, TERF2IP, TERT, TES, TESC, TESK1, TESK2, TESMIN, TESPA1, TET1, TET3, TEX10, TEX12, TEX14, TEX15, TEX19,
TEX2, TEX22, TEX26, TEX261, TEX264, TEX30, TEX38, TEX48, TEX54, TEX9, TF, TFAM, TFAP2A, TFAP2C, TFAP4, TFB1M, TFB2M, TFCP2, TFCP2L1, TFDP1, TFDP2, TFE3, TFEB, TFEC, TFF1,
TFF3, TFG, TFIP11, TFPI, TFPI2, TFPT, TFR2, TFRC, TGDS, TGFA, TGFB1, TGFB2, TGFB3, TGFBI, TGFBR2, TGFBRAP1, TGIF1, TGIF2, TGIF2-RAB5IF, TGM1, TGM2, TGM4, TGM6, TGM7, TGOLN2,
TGS1, TH, THADA, THAP1, THAP11, THAP12, THAP2, THAP3, THAP4, THAP5, THAP6, THAP7, THAP8, THAP9, THBD, THBS1, THBS3, THBS4, THEM4, THEM6, THEMIS, THG1L, THNSL1, THOC1, THOC2,
THOC3, THOC5, THOC6, THOC7, THOP1, THRAP3, THRB, THSD1, THSD4, THSD7A, THSD7B, THSD8, THTPA, THUMPD1, THUMPD2, THUMPD3, THY1, THYN1, TIA1, TIAL1, TIAM1, TIAM2, TICAM1, TICAM2, TICRR,
TIGAR, TIGD1, TIGD2, TIGD3, TIGD4, TIGD5, TIGD6, TIGD7, TIGIT, TIMCC, TIMELESS, TIMM10, TIMM10B, TIMM13, TIMM17A, TIMM17B, TIMM21, TIMM22, TIMM23, TIMM23B, TIMM29, TIMM44, TIMM50, TIMM8B, TIMM9,
TIMMDC1, TIMP1, TIMP2, TIMP4, TINAG, TINAGL1, TINF2, TIPARP, TIPE1, TIPE3, TIPIN, TIPRL, TIRAP, TJAP1, TJP1, TJP2, TJP3, TK1, TK2, TKFC, TKT, TKTL1, TLCD1, TLCD2, TLCD3A,
TLCD3B, TLCD4, TLCD4-RWDD3, TLCD5, TLDC2, TLE1, TLE2, TLE3, TLE4, TLE5, TLE6, TLK2, TLL1, TLL2, TLN1, TLN2, TLNRD1, TLR1, TLR3, TLR4, TLR5, TLR6, TLR7, TLX2, TLX3,
TM2D1, TM2D2, TM2D3, TM4SF1, TM4SF19, TM4SF4, TM6SF1, TM7SF2, TM7SF3, TM9SF1, TM9SF2, TM9SF3, TM9SF4, TMA16, TMA7, TMBIM1, TMBIM4, TMBIM6, TMC1, TMC2, TMC4, TMC5, TMC6, TMC7, TMC8,
TMCC1, TMCC2, TMCC3, TMCO1, TMCO4, TMCO6, TMED1, TMED10, TMED2, TMED3, TMED4, TMED5, TMED7, TMED9, TMEFF1, TMEFF2, TMEM100, TMEM101, TMEM102, TMEM105, TMEM106A, TMEM106B, TMEM106C, TMEM107, TMEM108,
TMEM109, TMEM11, TMEM115, TMEM116, TMEM117, TMEM119, TMEM120A, TMEM120B, TMEM121B, TMEM123, TMEM125, TMEM126A, TMEM126B, TMEM127, TMEM128, TMEM129, TMEM130, TMEM131, TMEM131L, TMEM132A, TMEM132B, TMEM132C, TMEM132D, TMEM132E, TMEM134,
TMEM135, TMEM138, TMEM139, TMEM140, TMEM141, TMEM143, TMEM144, TMEM145, TMEM147, TMEM14B, TMEM14C, TMEM150A, TMEM151A, TMEM154, TMEM156, TMEM158, TMEM160, TMEM161A, TMEM161B, TMEM164, TMEM165, TMEM167A, TMEM167B, TMEM168, TMEM169,
TMEM17, TMEM170A, TMEM170B, TMEM175, TMEM177, TMEM178A, TMEM178B, TMEM179, TMEM179B, TMEM18, TMEM181, TMEM182, TMEM183A, TMEM184A, TMEM184B, TMEM184C, TMEM185B, TMEM186, TMEM187, TMEM190, TMEM192, TMEM196, TMEM198, TMEM200A, TMEM200B,
TMEM200C, TMEM201, TMEM203, TMEM204, TMEM205, TMEM208, TMEM209, TMEM210, TMEM212, TMEM213, TMEM214, TMEM215, TMEM216, TMEM217, TMEM218, TMEM219, TMEM222, TMEM223, TMEM225, TMEM229A, TMEM230, TMEM231, TMEM232, TMEM233, TMEM234,
TMEM237, TMEM238, TMEM239, TMEM240, TMEM242, TMEM243, TMEM244, TMEM245, TMEM247, TMEM248, TMEM25, TMEM250, TMEM253, TMEM254, TMEM255A, TMEM255B, TMEM256, TMEM256-PLSCR3, TMEM258, TMEM259, TMEM260, TMEM263, TMEM265, TMEM266, TMEM267,
TMEM268, TMEM271, TMEM272, TMEM273, TMEM278, TMEM33, TMEM35B, TMEM37, TMEM38A, TMEM39A, TMEM39B, TMEM40, TMEM41A, TMEM41B, TMEM42, TMEM43, TMEM44, TMEM45A, TMEM45B, TMEM47, TMEM50A, TMEM50B, TMEM51, TMEM52, TMEM52B,
TMEM53, TMEM54, TMEM59, TMEM59L, TMEM60, TMEM62, TMEM63A, TMEM63B, TMEM63C, TMEM64, TMEM65, TMEM67, TMEM68, TMEM69, TMEM70, TMEM71, TMEM72, TMEM74, TMEM74B, TMEM79, TMEM80, TMEM82, TMEM86A, TMEM87A, TMEM87B,
TMEM88, TMEM8B, TMEM9, TMEM91, TMEM92, TMEM94, TMEM97, TMEM98, TMEM9B, TMF1, TMIE, TMIGD3, TMOD1, TMOD2, TMOD3, TMPO, TMPPE, TMPRSS11D, TMPRSS11F, TMPRSS12, TMPRSS13, TMPRSS15, TMPRSS3, TMPRSS4, TMPRSS7,
TMPRSS9, TMSB10, TMSB15A, TMSB15B, TMSB4X, TMT1A, TMT1B, TMTC1, TMTC2, TMTC3, TMUB1, TMUB2, TMX2, TMX3, TMX4, TNC, TNFAIP1, TNFAIP2, TNFAIP3, TNFAIP6, TNFAIP8, TNFRSF10A, TNFRSF10B, TNFRSF11A, TNFRSF11B,
TNFRSF12A, TNFRSF14, TNFRSF18, TNFRSF19, TNFRSF1A, TNFRSF1B, TNFRSF21, TNFRSF25, TNFRSF6B, TNFRSF8, TNFSF10, TNFSF12, TNFSF13, TNFSF13B, TNFSF18, TNFSF9, TNIK, TNIP1, TNIP2, TNK1, TNK2, TNKS, TNKS2, TNNC1, TNNC2,
TNNI2, TNNI3, TNNI3K, TNNT1, TNNT2, TNPO1, TNPO2, TNPO3, TNR, TNRC18, TNRC6A, TNRC6B, TNRC6C, TNS1, TNS2, TNS3, TNXB, TOB1, TOB2, TOE1, TOGARAM1, TOGARAM2, TOLLIP, TOM1, TOM1L1,
TOM1L2, TOMM20, TOMM20L, TOMM22, TOMM34, TOMM40, TOMM40L, TOMM5, TOMM6, TOMM7, TOMM70, TONSL, TOP1, TOP1MT, TOP2A, TOP2B, TOP3A, TOP3B, TOP6BL, TOPBP1, TOPORS, TOR1A, TOR1AIP1, TOR1AIP2, TOR1B,
TOR2A, TOR3A, TOR4A, TOX, TOX2, TOX3, TOX4, TP53, TP53BP1, TP53BP2, TP53I11, TP53I3, TP53INP1, TP53RK, TP53TG5, TP73, TPBG, TPCN1, TPCN2, TPD52, TPD52L1, TPD52L2, TPGS1, TPGS2, TPH2,
TPI1, TPK1, TPM1, TPM2, TPM3, TPM4, TPMT, TPP1, TPP2, TPR, TPRA1, TPRG1, TPRG1L, TPRKB, TPRN, TPST1, TPST2, TPT1, TPX2, TRA2A, TRA2B, TRABD, TRABD2A, TRABD2B, TRAC,
TRADD, TRAF1, TRAF2, TRAF3IP2, TRAF4, TRAF5, TRAF6, TRAF7, TRAIP, TRAJ12, TRAJ13, TRAJ14, TRAJ2, TRAJ22, TRAJ23, TRAJ24, TRAJ25, TRAJ26, TRAJ27, TRAJ28, TRAJ3, TRAJ40, TRAJ42, TRAJ43, TRAJ49,
TRAJ50, TRAJ56, TRAJ57, TRAJ6, TRAJ7, TRAK1, TRAK2, TRAM1, TRAM1L1, TRAM2, TRAP1, TRAPPC1, TRAPPC10, TRAPPC11, TRAPPC12, TRAPPC13, TRAPPC14, TRAPPC2, TRAPPC2B, TRAPPC2L, TRAPPC3, TRAPPC4, TRAPPC5, TRAPPC6A, TRAPPC6B,
TRAPPC8, TRAPPC9, TRARG1, TRAV10, TRAV12-1, TRAV13-2, TRAV36DV7, TRAV39, TRAV5, TRAV6, TRBC1, TRBJ2-1, TRBJ2-2, TRBJ2-2P, TRBJ2-3, TRBJ2-4, TRBJ2-5, TRBJ2-6, TRBJ2-7, TRBV11-3, TRBV12-4, TRBV13, TRBV14, TRBV18, TRBV2,
TRBV20-1, TRBV20OR9-2, TRBV27, TRBV30, TRBV4-1, TRBV5-1, TRBV5-4, TRBV6-1, TRBV6-4, TRBV6-5, TRBV6-6, TRBV6-7, TRBV7-4, TRBV7-9, TRDC, TRDMT1, TRDV3, TREML1, TREML2, TREML4, TRERF1, TREX1, TREX2, TRGJP2, TRGV1,
TRGV8, TRGV9, TRHDE, TRIAP1, TRIB1, TRIB2, TRIB3, TRIL, TRIM10, TRIM11, TRIM13, TRIM14, TRIM15, TRIM17, TRIM2, TRIM21, TRIM23, TRIM24, TRIM25, TRIM26, TRIM27, TRIM28, TRIM29, TRIM3, TRIM32,
TRIM33, TRIM34, TRIM35, TRIM36, TRIM37, TRIM38, TRIM39, TRIM4, TRIM40, TRIM41, TRIM44, TRIM45, TRIM46, TRIM47, TRIM5, TRIM50, TRIM52, TRIM54, TRIM55, TRIM56, TRIM58, TRIM59, TRIM6, TRIM6-TRIM34, TRIM63,
TRIM66, TRIM67, TRIM69, TRIM7, TRIM71, TRIM8, TRIM9, TRIML2, TRIO, TRIOBP, TRIP10, TRIP11, TRIP12, TRIP13, TRIP4, TRIP6, TRIQK, TRIR, TRIT1, TRMO, TRMT1, TRMT10A, TRMT10B, TRMT10C, TRMT11,
TRMT112, TRMT13, TRMT1L, TRMT2A, TRMT44, TRMT5, TRMT6, TRMT61B, TRMU, TRNAU1AP, TRNP1, TRNT1, TROAP, TRPC1, TRPC3, TRPC4, TRPC4AP, TRPC7, TRPM1, TRPM3, TRPM4, TRPM6, TRPM7, TRPM8, TRPT1,
TRPV2, TRPV3, TRPV6, TRUB1, TRUB2, TSACC, TSC1, TSC2, TSC22D1, TSC22D2, TSC22D3, TSC22D4, TSEN15, TSEN2, TSEN34, TSEN54, TSFM, TSG101, TSGA10, TSGA10IP, TSHR, TSHZ1, TSHZ2, TSHZ3, TSKU,
TSLIG1, TSLIG2, TSLIG3A, TSLIG3B, TSLIG3C, TSLP, TSN, TSNARE1, TSNAX, TSNAX-DISC1, TSNAXIP1, TSPAN1, TSPAN10, TSPAN12, TSPAN13, TSPAN14, TSPAN15, TSPAN16, TSPAN18, TSPAN19, TSPAN3, TSPAN31, TSPAN32, TSPAN4, TSPAN5,
TSPAN6, TSPAN9, TSPEAR, TSPOAP1, TSPYL1, TSPYL2, TSPYL4, TSPYL6, TSR1, TSR2, TSR3, TSSC4, TSSK3, TSSK6, TST, TSTD1, TSTD2, TSTD3P, TTBK1, TTBK2, TTC1, TTC12, TTC13, TTC14, TTC16,
TTC17, TTC19, TTC21A, TTC21B, TTC23, TTC23L, TTC24, TTC27, TTC28, TTC3, TTC31, TTC32, TTC33, TTC36, TTC38, TTC39A, TTC39B, TTC4, TTC5, TTC6, TTC7A, TTC7B, TTC9B, TTC9C, TTF1,
TTF2, TTI1, TTI2, TTK, TTL, TTLL1, TTLL11, TTLL12, TTLL13, TTLL4, TTLL5, TTLL6, TTLL7, TTLL9, TTN, TTPA, TTPAL, TTR, TTYH1, TTYH2, TUB, TUBA1B, TUBA1C, TUBA4A, TUBA4B,
TUBA8, TUBAL3, TUBB, TUBB2A, TUBB2B, TUBB4A, TUBB4B, TUBB6, TUBB8, TUBD1, TUBE1, TUBG1, TUBG2, TUBGCP3, TUBGCP4, TUBGCP5, TUBGCP6, TUFM, TUFT1, TULP2, TULP3, TULP4, TUSC1, TUSC2, TUT1,
TUT4, TUT7, TVP23A, TVP23B, TVP23C, TWF1, TWF2, TWIST1, TWNK, TWSG1, TXK, TXLNA, TXLNG, TXN, TXN2, TXNDC11, TXNDC12, TXNDC15, TXNDC16, TXNDC17, TXNDC2, TXNDC9, TXNIP, TXNL1, TXNL4A,
TXNL4B, TXNRD1, TXNRD2, TXNRD3, TYK2, TYMP, TYMS, TYRO3, TYROBP, TYRP1, TYSND1, TYW1, TYW1B, TYW2, TYW3, TYW5, TZMP1, U2AF2, U2SURP, UACA, UAP1, UBA1, UBA2, UBA3, UBA5,
UBA52, UBA6, UBA7, UBAC1, UBAC2, UBALD1, UBALD2, UBAP1, UBAP2, UBAP2L, UBASH3A, UBASH3B, UBB, UBC, UBE2A, UBE2B, UBE2C, UBE2D1, UBE2D2, UBE2D3, UBE2D4, UBE2E1, UBE2E2, UBE2E3, UBE2F,
UBE2F-SCLY, UBE2G1, UBE2G2, UBE2H, UBE2I, UBE2J1, UBE2J2, UBE2K, UBE2L3, UBE2L5, UBE2L6, UBE2M, UBE2N, UBE2O, UBE2Q1, UBE2Q2, UBE2R2, UBE2S, UBE2T, UBE2U, UBE2V1, UBE2V2, UBE2W, UBE2Z, UBE3A,
UBE3B, UBE3C, UBE3D, UBE4A, UBE4B, UBFD1, UBIAD1, UBL3, UBL4A, UBL4B, UBL5, UBL7, UBLCP1, UBN1, UBN2, UBOX5, UBP1, UBQLN1, UBQLN2, UBQLN4, UBR1, UBR2, UBR3, UBR4, UBR5,
UBR7, UBTD1, UBTD2, UBTF, UBXN1, UBXN10, UBXN11, UBXN2A, UBXN2B, UBXN4, UBXN6, UBXN7, UBXN8, UCHL3, UCHL5, UCK1, UCK2, UCKL1, UCN, UCP1, UCP2, UCP3, UEVLD, UFC1, UFD1,
UFL1, UFM1, UFSP1, UFSP2, UGCG, UGDH, UGGT1, UGGT2, UGP2, UGT1A5, UGT2A3, UGT2B10, UGT2B15, UGT2B4, UGT2B7, UHRF1, UHRF2, UIMC1, ULBP1, ULBP2, ULBP3, ULK2, ULK3, ULK4, UMAD1,
UMPS, UNC119, UNC119B, UNC13A, UNC13B, UNC13C, UNC13D, UNC45A, UNC50, UNC5A, UNC5B, UNC5C, UNC5D, UNC79, UNC80, UNC93A, UNC93B1, UNCX, UNG, UNK, UNKL, UPF1, UPF2, UPF3A, UPF3B,
UPK1B, UPK2, UPK3A, UPK3B, UPK3BL1, UPP1, UPP2, UPRT, UQCC1, UQCC2, UQCC3, UQCC4, UQCC5, UQCC6, UQCR10, UQCR11, UQCRB, UQCRC2, UQCRH, UQCRHL, UQCRQ, URB1, URB2, URGCP, URGCP-MRPS24,
URI1, URM1, UROC1, UROD, UROS, USB1, USE1, USF1, USF2, USF3, USH1C, USH1G, USH2A, USHBP1, USO1, USP1, USP10, USP12, USP13, USP14, USP15, USP16, USP2, USP20, USP21,
USP22, USP24, USP25, USP27X, USP28, USP3, USP30, USP31, USP32, USP33, USP34, USP35, USP36, USP37, USP38, USP39, USP4, USP40, USP42, USP43, USP44, USP45, USP46, USP48, USP49,
USP5, USP51, USP53, USP54, USP6NL, USP7, USP8, USP9X, USP9Y, USPL1, UTF1, UTP11, UTP14A, UTP18, UTP23, UTP25, UTP3, UTP4, UTRN, UTS2B, UVRAG, UVSSA, UXS1, UXT, VAC14,
VAMP1, VAMP2, VAMP3, VAMP4, VAMP7, VAMP8, VANGL1, VANGL2, VAPA, VAPB, VARS1, VARS2, VASH1, VASH2, VASN, VASP, VAT1, VAT1L, VAV1, VAV2, VAV3, VAX2, VCAM1, VCAN, VCF1,
VCF2, VCL, VCPIP1, VCPKMT, VDAC1, VDAC2, VDR, VEGFA, VEGFB, VEGFC, VEPH1, VEZF1, VEZT, VGF, VGLL1, VGLL2, VGLL3, VGLL4, VHL, VILL, VIM, VIP, VIPAS39, VIPR1, VIRMA,
VKORC1, VKORC1L1, VLDLR, VMA12, VMA21, VMA22, VMAC, VMO1, VMP1, VNN1, VNN2, VNN3P, VOPP1, VPS11, VPS13A, VPS13B, VPS13C, VPS13D, VPS16, VPS18, VPS25, VPS26A, VPS26B, VPS26C, VPS28,
VPS29, VPS33A, VPS33B, VPS35, VPS35L, VPS36, VPS37A, VPS37B, VPS37C, VPS37D, VPS41, VPS45, VPS4A, VPS4B, VPS50, VPS51, VPS52, VPS53, VPS54, VPS72, VPS8, VPS9D1, VRK1, VRK2, VRK3,
VRTN, VSIG10, VSIG10L, VSIG10L2, VSIG8, VSIR, VSNL1, VSTM2A, VSTM2B, VSTM2L, VSTM4, VSTM5, VSX2, VTA1, VTCN1, VTI1A, VTI1B, VTN, VWA1, VWA3A, VWA5A, VWA5B2, VWA7, VWA8, VWC2L,
VWDE, VXN, WAC, WAPL, WARS1, WARS2, WAS, WASF1, WASF2, WASF3, WASHC2A, WASHC2C, WASHC4, WASHC5, WASL, WBP1, WBP11, WBP1L, WBP2, WBP4, WDCP, WDFY1, WDFY2, WDFY3, WDHD1,
WDPCP, WDR1, WDR11, WDR12, WDR13, WDR17, WDR18, WDR19, WDR20, WDR24, WDR25, WDR26, WDR27, WDR31, WDR33, WDR35, WDR36, WDR37, WDR38, WDR4, WDR41, WDR43, WDR44, WDR45, WDR45B,
WDR46, WDR47, WDR48, WDR49, WDR5, WDR53, WDR54, WDR55, WDR59, WDR5B, WDR6, WDR62, WDR7, WDR70, WDR73, WDR74, WDR75, WDR76, WDR77, WDR81, WDR82, WDR83, WDR83OS, WDR86, WDR87,
WDR89, WDR90, WDR91, WDR93, WDSUB1, WDTC1, WEE1, WFDC2, WFDC3, WFS1, WHAMM, WHR1, WHRN, WIF1, WIPF1, WIPF2, WIPF3, WIPI1, WIZ, WLS, WNK1, WNK2, WNK3, WNK4, WNT1,
WNT10A, WNT10B, WNT11, WNT16, WNT2, WNT2B, WNT3, WNT3A, WNT5A, WNT6, WNT7A, WNT7B, WNT8A, WNT9A, WRAP53, WRAP73, WRN, WRNIP1, WSB1, WSB2, WSCD2, WT1, WTAP, WTIP, WWC1,
WWC2, WWC3, WWOX, WWP1, WWP2, WWTR1, XAB2, XAGE2, XBP1, XCL1, XDH, XIAP, XIRP1, XIRP2, XK, XKR4, XKR5, XKR7, XKR9, XKRX, XPA, XPC, XPNPEP1, XPNPEP3, XPO1,
XPO4, XPO5, XPO6, XPO7, XPOT, XPR1, XRCC1, XRCC2, XRCC3, XRCC4, XRCC5, XRCC6, XRN1, XRN2, XRRA1, XTBD1, XXYLT1, XYLB, XYLT2, YAE1, YAF2, YAP1, YARS1, YARS2, YBEY,
YBX1, YBX2, YBX3, YDJC, YEATS2, YEATS4, YES1, YIF1A, YIF1B, YIPF1, YIPF2, YIPF3, YIPF4, YIPF6, YIPF7, YJU2, YJU2B, YKT6, YLPM1, YME1L1, YOD1, YPEL1, YPEL2, YPEL3, YPEL4,
YPEL5, YRDC, YTHDC1, YTHDC2, YTHDF1, YTHDF2, YTHDF3, YWHAB, YWHAE, YWHAG, YWHAH, YWHAQ, YWHAZ, YY1, YY1AP1, ZACN, ZAR1L, ZBBX, ZBED1, ZBED10P, ZBED11, ZBED2, ZBED3, ZBED4, ZBED5,
ZBED6, ZBED8, ZBED8L, ZBTB1, ZBTB10, ZBTB11, ZBTB12, ZBTB14, ZBTB16, ZBTB17, ZBTB18, ZBTB2, ZBTB20, ZBTB21, ZBTB22, ZBTB24, ZBTB25, ZBTB26, ZBTB3, ZBTB32, ZBTB33, ZBTB34, ZBTB35, ZBTB37, ZBTB38,
ZBTB39, ZBTB4, ZBTB40, ZBTB41, ZBTB42, ZBTB43, ZBTB44, ZBTB45, ZBTB46, ZBTB47, ZBTB48, ZBTB5, ZBTB6, ZBTB7A, ZBTB7B, ZBTB7C, ZBTB8A, ZBTB8B, ZBTB9, ZC2HC1A, ZC2HC1C, ZC3H10, ZC3H11A, ZC3H11D, ZC3H12A,
ZC3H12C, ZC3H13, ZC3H15, ZC3H18, ZC3H3, ZC3H4, ZC3H6, ZC3H7A, ZC3H7B, ZC3H8, ZC3HAV1, ZC3HAV1L, ZC3HC1, ZC4H2, ZCCHC10, ZCCHC12, ZCCHC14, ZCCHC17, ZCCHC2, ZCCHC24, ZCCHC3, ZCCHC4, ZCCHC7, ZCCHC8, ZCCHC9,
ZCRB1, ZCWPW1, ZCWPW2, ZDBF2, ZDHHC1, ZDHHC11, ZDHHC12, ZDHHC14, ZDHHC15, ZDHHC16, ZDHHC17, ZDHHC18, ZDHHC2, ZDHHC20, ZDHHC21, ZDHHC22, ZDHHC23, ZDHHC24, ZDHHC3, ZDHHC4, ZDHHC5, ZDHHC6, ZDHHC7, ZDHHC8, ZDHHC9,
ZEB1, ZEB2, ZER1, ZFAND1, ZFAND2A, ZFAND2B, ZFAND3, ZFAND4, ZFAND5, ZFAND6, ZFAT, ZFC3H1, ZFHX2, ZFHX3, ZFHX4, ZFP1, ZFP14, ZFP2, ZFP3, ZFP30, ZFP36, ZFP36L1, ZFP36L2, ZFP37, ZFP41,
ZFP42, ZFP57, ZFP62, ZFP64, ZFP69, ZFP69B, ZFP90, ZFP91, ZFP91-CNTF, ZFPL1, ZFPM1, ZFPM2, ZFR, ZFR2, ZFTA, ZFTRAF1, ZFX, ZFY, ZFYVE16, ZFYVE21, ZFYVE26, ZFYVE27, ZFYVE28, ZFYVE9, ZG16B,
ZGPAT, ZGRF1, ZHX1, ZHX1-C8orf76, ZHX2, ZIC1, ZIC2, ZIC4, ZIC5, ZIK1, ZKSCAN1, ZKSCAN2, ZKSCAN3, ZKSCAN4, ZKSCAN7, ZKSCAN8, ZMAT1, ZMAT2, ZMAT3, ZMAT4, ZMAT5, ZMIZ1, ZMIZ2, ZMPSTE24, ZMYM1,
ZMYM2, ZMYM3, ZMYM4, ZMYM5, ZMYM6, ZMYND10, ZMYND11, ZMYND12, ZMYND15, ZMYND19, ZMYND8, ZNF10, ZNF101, ZNF106, ZNF107, ZNF112, ZNF114, ZNF117, ZNF12, ZNF121, ZNF132, ZNF133, ZNF134, ZNF135, ZNF138,
ZNF14, ZNF140, ZNF141, ZNF142, ZNF143, ZNF148, ZNF154, ZNF155, ZNF16, ZNF160, ZNF165, ZNF169, ZNF174, ZNF175, ZNF177, ZNF18, ZNF180, ZNF181, ZNF184, ZNF185, ZNF189, ZNF19, ZNF195, ZNF197, ZNF2,
ZNF20, ZNF202, ZNF205, ZNF207, ZNF211, ZNF212, ZNF213, ZNF214, ZNF215, ZNF217, ZNF219, ZNF221, ZNF223, ZNF224, ZNF225, ZNF226, ZNF227, ZNF229, ZNF23, ZNF230, ZNF233, ZNF234, ZNF235, ZNF236, ZNF239,
ZNF24, ZNF248, ZNF25, ZNF250, ZNF251, ZNF253, ZNF254, ZNF26, ZNF260, ZNF263, ZNF264, ZNF266, ZNF268, ZNF274, ZNF275, ZNF276, ZNF277, ZNF28, ZNF280A, ZNF280B, ZNF280C, ZNF280D, ZNF281, ZNF282, ZNF283,
ZNF284, ZNF286B, ZNF292, ZNF3, ZNF30, ZNF300, ZNF302, ZNF304, ZNF311, ZNF316, ZNF317, ZNF318, ZNF319, ZNF32, ZNF320, ZNF321P, ZNF322, ZNF324, ZNF324B, ZNF326, ZNF329, ZNF331, ZNF335, ZNF337, ZNF33A,
ZNF33B, ZNF34, ZNF341, ZNF343, ZNF345, ZNF346, ZNF35, ZNF350, ZNF354A, ZNF354B, ZNF354C, ZNF358, ZNF362, ZNF365, ZNF366, ZNF367, ZNF37A, ZNF383, ZNF384, ZNF385A, ZNF385B, ZNF385C, ZNF385D, ZNF391, ZNF394,
ZNF395, ZNF396, ZNF397, ZNF398, ZNF407, ZNF408, ZNF41, ZNF410, ZNF414, ZNF416, ZNF417, ZNF418, ZNF419, ZNF420, ZNF423, ZNF425, ZNF426, ZNF428, ZNF430, ZNF431, ZNF432, ZNF433, ZNF436, ZNF438, ZNF439,
ZNF44, ZNF440, ZNF441, ZNF442, ZNF443, ZNF444, ZNF445, ZNF446, ZNF449, ZNF45, ZNF451, ZNF454, ZNF460, ZNF461, ZNF462, ZNF467, ZNF468, ZNF470, ZNF473, ZNF474, ZNF48, ZNF480, ZNF484, ZNF485, ZNF487,
ZNF488, ZNF490, ZNF491, ZNF496, ZNF497, ZNF500, ZNF501, ZNF502, ZNF503, ZNF506, ZNF507, ZNF510, ZNF511, ZNF511-PRAP1, ZNF512B, ZNF513, ZNF514, ZNF516, ZNF517, ZNF518A, ZNF518B, ZNF521, ZNF524, ZNF525, ZNF526,
ZNF527, ZNF528, ZNF530, ZNF532, ZNF536, ZNF540, ZNF543, ZNF546, ZNF547, ZNF549, ZNF550, ZNF551, ZNF552, ZNF554, ZNF555, ZNF556, ZNF557, ZNF558, ZNF561, ZNF562, ZNF564, ZNF566, ZNF567, ZNF568, ZNF569,
ZNF57, ZNF570, ZNF571, ZNF572, ZNF574, ZNF575, ZNF576, ZNF577, ZNF579, ZNF580, ZNF581, ZNF582, ZNF583, ZNF584, ZNF585A, ZNF585B, ZNF586, ZNF587, ZNF587B, ZNF589, ZNF592, ZNF593, ZNF594, ZNF595, ZNF596,
ZNF598, ZNF605, ZNF608, ZNF609, ZNF610, ZNF611, ZNF613, ZNF614, ZNF616, ZNF618, ZNF619, ZNF620, ZNF621, ZNF622, ZNF623, ZNF624, ZNF625, ZNF625-ZNF20, ZNF627, ZNF628, ZNF629, ZNF630, ZNF638, ZNF639, ZNF641,
ZNF644, ZNF646, ZNF649, ZNF652, ZNF653, ZNF654, ZNF655, ZNF664, ZNF668, ZNF669, ZNF670, ZNF670-ZNF695, ZNF671, ZNF672, ZNF674, ZNF675, ZNF677, ZNF680, ZNF681, ZNF682, ZNF684, ZNF687, ZNF688, ZNF689, ZNF69,
ZNF691, ZNF692, ZNF695, ZNF696, ZNF697, ZNF699, ZNF7, ZNF70, ZNF700, ZNF701, ZNF703, ZNF704, ZNF705A, ZNF706, ZNF707, ZNF708, ZNF709, ZNF711, ZNF718, ZNF721, ZNF724, ZNF726, ZNF730, ZNF732, ZNF736,
ZNF74, ZNF740, ZNF746, ZNF747, ZNF749, ZNF75A, ZNF75D, ZNF76, ZNF761, ZNF763, ZNF764, ZNF765, ZNF766, ZNF768, ZNF77, ZNF770, ZNF771, ZNF772, ZNF774, ZNF775, ZNF776, ZNF778, ZNF780A, ZNF781, ZNF782,
ZNF783, ZNF784, ZNF785, ZNF786, ZNF787, ZNF788P, ZNF789, ZNF79, ZNF790, ZNF791, ZNF792, ZNF799, ZNF8, ZNF804A, ZNF804B, ZNF805, ZNF808, ZNF81, ZNF814, ZNF816, ZNF821, ZNF823, ZNF827, ZNF829, ZNF83,
ZNF830, ZNF836, ZNF837, ZNF839, ZNF84, ZNF841, ZNF843, ZNF844, ZNF845, ZNF846, ZNF852, ZNF853, ZNF860, ZNF862, ZNF865, ZNF875, ZNF878, ZNF879, ZNF888, ZNF891, ZNF91, ZNF92, ZNF93, ZNFX1, ZNG1C,
ZNG1E, ZNHIT1, ZNHIT2, ZNHIT3, ZNHIT6, ZNRD2, ZNRF1, ZNRF2, ZNRF3, ZP2, ZP3, ZPLD1, ZPR1, ZRANB2, ZRANB3, ZSCAN1, ZSCAN10, ZSCAN12, ZSCAN2, ZSCAN20, ZSCAN21, ZSCAN22, ZSCAN23, ZSCAN25, ZSCAN26
